# Bone Marrow Failure Syndrome 3

Organism: Homo sapiens
Source: Rat Genome Database disease ontology annotations
Evidence codes: IAGP association of genotype and phenotype

An autosomal recessive disorder characterized by onset of pancytopenia in early childhood.

Genes annotated directly (1):
- DNAJC21 (DnaJ heat shock protein family (Hsp40) member C21): IAGP from ClinVar; IAGP from OMIM; IAGP from ClinVar PMID:16199547; 4 more

Identifier: DOID:9005307
Synonyms: BMFS3; DNAJC21-RELATED CONDITION; DNAJC21-RELATED DISORDERS
Parent terms: is a Congenital Bone Marrow Failure Syndromes
